# interleukin-1, type II receptor binding

Organism: Rattus norvegicus
Source: Gene Ontology annotations
Aspect: molecular function
Evidence codes: ISO sequence orthology

Binding to a Type II interleukin-1 receptor.

Genes annotated directly (1):
- Il1rn (interleukin 1 receptor antagonist): enables, ISO

Identifier: GO:0005151
Parent terms: is a interleukin-1 receptor binding
